Organism: Homo sapiens
Source: Enrichr library BioPlex 2017
Set type: proteins that physically interact with the named protein or belong to its complex
Resource: http://bioplex.hms.harvard.edu/

Genes (16):
- AP3S1 (adaptor related protein complex 3 subunit sigma 1)
- CHPT1 (choline phosphotransferase 1)
- DENND11 (DENN domain containing 11)
- FTH1 (ferritin heavy chain 1)
- GALNT11 (polypeptide N-acetylgalactosaminyltransferase 11)
- LOXL2 (lysyl oxidase like 2)
- MANBA (mannosidase beta)
- MOCOS (molybdenum cofactor sulfurase)
- POLE2 (DNA polymerase epsilon 2, accessory subunit)
- SPSB3 (splA/ryanodine receptor domain and SOCS box containing 3)
- TGFBR3 (transforming growth factor beta receptor 3)
- TIMM29 (translocase of inner mitochondrial membrane 29)
- TUBA1A (tubulin alpha 1a)
- TUBA4A (tubulin alpha 4a)
- TUBB3 (tubulin beta 3 class III)
- ZNG1A (Zn regulated GTPase metalloprotein activator 1A)

Gene list: KLK11
